Organism: Sus scrofa
Source: Gene Ontology annotations
Aspect: biological process
Evidence codes: IBA biological aspect of ancestor; IEA electronic annotation

Genes annotated directly (1):
- SLC35A1 (solute carrier family 35 member A1): involved in, IBA; IEA

GO term: CMP-N-acetylneuraminate transmembrane transport
The directed movement of CMP-N-acetylneuraminate into, out of or within a cell, or between cells, by means of some agent such as a transporter or pore.
Identifier: GO:0015782
Parent terms: is a pyrimidine nucleotide-sugar transmembrane transport
